Organism: Drosophila melanogaster
Source: Gene Ontology annotations
Aspect: molecular function
Evidence codes: IDA direct assay

Genes annotated directly (1):
- Cyp6a8 (Cytochrome P450 6a8): enables, IDA PMID:35934685

GO term: medium-chain fatty acid omega-1 hydroxylase activity
Catalysis of the reaction: an (omega-1)-ethyl medium-chain fatty acid + O2 + reduced [NADPH-hemoprotein reductase] = an (omega-1)-hydroxy-medium-chain fatty acid + H+ + H2O + oxidized [NADPH-hemoprotein reductase. A medium-chain fatty acid has an aliphatic tail containing 6 to 12 carbons.
Identifier: GO:0120503
Parent terms: is a fatty acid omega-1 hydroxylase activity
